Disease: spasmus nutans
Species: Homo sapiens
Database: DisGeNET, curated associations
UMLS: C1527306
Class: Disease or Syndrome

Associated genes (6):
- CRH (corticotropin releasing hormone): score 0.30; CTD; 1 papers
- HSD17B4 (hydroxysteroid 17-beta dehydrogenase 4): score 0.30; CTD; 1 papers
- POMC (proopiomelanocortin): score 0.30; CTD; 20 papers
- TSC1 (TSC complex subunit 1): score 0.30; CTD; 1 papers
- TSC2 (TSC complex subunit 2): score 0.30; CTD; 1 papers
- UPB1 (beta-ureidopropionase 1): score 0.30; CTD; 1 papers
